Organism: Homo sapiens
Source: Enrichr library Tissue Protein Expression from ProteomicsDB
Set type: proteins with high abundance in a cell line or tissue by mass spectrometry
Resource: https://www.proteomicsdb.org/

Genes (301):
ORMDL1, PCNX1, ZDHHC17, CABIN1, EMILIN2, ORC6, THAP5, STC1, ESRRA, NSMCE2, ABCG2, PLAAT3, PRPF18, FAM187A, ADCY2, SYNGR3, PIGX, ZNFX1, LRRC7, CCDC190, HAPLN1, DNAH3, DCLRE1C, ATP9B, TPCN1,
ZFP2, PICK1, NUP42, PIGM, CDAN1, XXYLT1, CIBAR1, PLAU, CNEP1R1, IFRD1, ZNF816, PEX12, IL31RA, OIP5, LIG4, SLC23A2, SPAG1, RMI2, ZNRF2, SYS1, WASH6P, DESI2, ZNF491, PPP2R3A, CDH3,
SLFN11, ANTXR2, AMD1, IRAK3, TMEM94, POLQ, AKAP10, B4GALT3, ZNF43, RNF103, ZAP70, GYPA, BAG1, USP53, SPA17, ELOA3DP, RFX1, KBTBD2, SLC28A3, RFX5, ATG2A, RP1, DDX43, METTL14, PDZD2,
USP25, PHOSPHO1, EFCAB5, WDR41, FBRSL1, ABCD4, PERP, SLBP, RORB, TRIM67, DNAAF4, ADAM29, IFNK, RAB38, KCNN3, B4GALT2, HSF2, DUSP28, KCNF1, LRRC53, AGBL4, FRMPD4, IL33R, PLEKHG4, CELF2,
ELOVL2, XKR3, TM2D3, HLA-F, SEMA4B, ZNF761, TUFT1, DENND1B, CFAP418, ANKRD36, AMPH, NYX, LRP3, IGSF1, TUT1, CEP152, PGPEP1L, KRT72, ESCO2, CPM, RNASEH1, CDKN2B, HS3ST1, NR1D1, RSPRY1,
UTF1, NEU2, FEZF2, CATSPERG, MARK1, ETV2, ANKS4B, NALCN, YAF2, RPGRIP1, IFNA2, RASAL2, HMCN2, DDX3Y, USP43, INTS6L, MINDY1, CRCP, CAMK1, DGAT2, CPEB1, ST6GAL2, LRRC36, GNB5, MOV10L1,
BRCA2, WFIKKN2, C14orf93, ADCY3, SLC18A2, NSL1, TNFRSF10B, GJA3, DRC2, ZNF233, SDK2, ADARB2, LPAR1, FANCE, SFTA3, ZBTB48, AQP6, IFIT3, NEBL, SDR16C5, SERPINB11, SUSD2, CEBPA, RTN4RL2, PARD6B,
CLCNKB, ETNK2, C14orf119, GPN3, FBXL12, TSC2, EPN2, BMAL1, SLC4A4, PEAK1, PRODH, GDF6, SACK1A, ZDHHC8, RABGAP1L, NOMO1, USP3, CCDC102A, UBE2E2, PIK3CG, DAPP1, SYCP2L, ZBTB16, NLRP13, PARP6,
BRF2, HEPHL1, GUCY2F, NUAK1, SLC50A1, CCR5, CAPS2, NXF2, MYL12B, CALCOCO1, CD300LB, TIPE1, MCTP2, TET1, OR2T1, KCTD9, CCDC106, ETS1, ACRBP, EXTL3, ADD2, MFHAS1, WDSUB1, CUX2, AMHR2,
AFTPH, HSFX1, SZT2, ALDH3B1, MICAL3, SIGLEC8, USP22, PCSK1, FANCG, TAS2R40, PRR12, UHRF2, MYH15, ZNF534, TULP2, POU2F3, DUS1L, PPRC1, KRT82, CCNDBP1, SHFL, CASQ2, GALNT14, LRRC49, TNFAIP3,
FAM182A, OSMR, VTI1A, DNASE1L3, PCDH19, CASP8AP2, ORMDL2, FGD3, GRAMD2B, ZNF292, OR4K13, LY6K, NPAS2, ZNF394, FAM181A, BBLN, EBAG9, MCM9, TGFBR3, CETN3, BNIP3, PEX1, PARL, YIPF2, CLDN7,
PLLP, ATP8B1, ZDHHC12, CRY1, TAF8, TTC39C, ANO3, CACNA1H, DNALI1, RAB11FIP4, SLC5A1, RSBN1L, WDR47, GUCA1B, NMBR, WDR17, MYL12A, RBMXL2, LRRIQ1, ABO, CLIP4, KCNQ2, CEP295, JAG2, KCNU1,
CALCOCO2

Gene list: DU-145 cell
